# BAY-0069

Organism: Homo sapiens
Source: Probes & Drugs

Targets (5):
- CYP2C8 (cytochrome P450 family 2 subfamily C member 8): biochemical pActivity 5.37
- NR1I2 (nuclear receptor subfamily 1 group I member 2): cellular pActivity 4.39
- PPARA (peroxisome proliferator activated receptor alpha): cellular pActivity 5.12
- PPARD (peroxisome proliferator activated receptor delta): cellular pActivity 5.05
- PPARG (peroxisome proliferator activated receptor gamma): covalent; biochemical pActivity 8.2; cellular pActivity 8.93
